# UVSSA

Organism: Homo sapiens
Source: miEAA, miRTarBase mature

microRNAs (2):
hsa-miR-15b-5p, hsa-miR-335-5p
